Organism: Homo sapiens
Source: Harmonizome dataset HMDB Metabolites of Enzymes
Set type: metabolite
Association: protein-metabolite associations by manual literature curation
Measurement: association by literature curation

Genes (120):
- AGK (acylglycerol kinase)
- AKAP13 (A-kinase anchoring protein 13)
- ARAF (A-Raf proto-oncogene, serine/threonine kinase)
- ARHGAP29 (Rho GTPase activating protein 29)
- ARHGAP45 (Rho GTPase activating protein 45)
- ARHGEF2 (Rho/Rac guanine nucleotide exchange factor 2)
- ARHGEF28 (Rho guanine nucleotide exchange factor 28)
- AWAT1 (acyl-CoA wax alcohol acyltransferase 1)
- AWAT2 (acyl-CoA wax alcohol acyltransferase 2)
- BRAF (B-Raf proto-oncogene, serine/threonine kinase)
- CDC42BPA (CDC42 binding protein kinase alpha)
- CDC42BPB (CDC42 binding protein kinase beta)
- CDC42BPG (CDC42 binding protein kinase gamma)
- CDIPT (CDP-diacylglycerol--inositol 3-phosphatidyltransferase)
- CDS1 (CDP-diacylglycerol synthase 1)
- CDS2 (CDP-diacylglycerol synthase 2)
- CEL (carboxyl ester lipase)
- CHN1 (chimerin 1)
- CHN2 (chimerin 2)
- CHPT1 (choline phosphotransferase 1)
- CIT (citron rho-interacting serine/threonine kinase)
- DAGLA (diacylglycerol lipase alpha)
- DAGLB (diacylglycerol lipase beta)
- DEF8 (differentially expressed in FDCP 8 homolog)
- DGAT1 (diacylglycerol O-acyltransferase 1)
- DGAT2 (diacylglycerol O-acyltransferase 2)
- DGAT2L6 (diacylglycerol O-acyltransferase 2 like 6)
- DGKA (diacylglycerol kinase alpha)
- DGKB (diacylglycerol kinase beta)
- DGKD (diacylglycerol kinase delta)
- DGKE (diacylglycerol kinase epsilon)
- DGKG (diacylglycerol kinase gamma)
- DGKH (diacylglycerol kinase eta)
- DGKI (diacylglycerol kinase iota)
- DGKK (diacylglycerol kinase kappa)
- DGKQ (diacylglycerol kinase theta)
- DGKZ (diacylglycerol kinase zeta)
- GAL3ST1 (galactose-3-O-sulfotransferase 1)
- GMIP (GEM interacting protein)
- KSR1 (kinase suppressor of ras 1)
- KSR2 (kinase suppressor of ras 2)
- LIPC (lipase C, hepatic type)
- LIPE (lipase E, hormone sensitive type)
- LIPF (lipase F, gastric type)
- LIPG (lipase G, endothelial type)
- LPL (lipoprotein lipase)
- MOGAT1 (monoacylglycerol O-acyltransferase 1)
- MOGAT2 (monoacylglycerol O-acyltransferase 2)
- MOGAT3 (monoacylglycerol O-acyltransferase 3)
- MYO9A (myosin IXA)
- MYO9B (myosin IXB)
- PCYT1A (phosphate cytidylyltransferase 1A, choline)
- PDZD8 (PDZ domain containing 8)
- PGS1 (phosphatidylglycerophosphate synthase 1)
- PITPNM1 (phosphatidylinositol transfer protein membrane associated 1)
- PLCB1 (phospholipase C beta 1)
- PLCB2 (phospholipase C beta 2)
- PLCB3 (phospholipase C beta 3)
- PLCB4 (phospholipase C beta 4)
- PLCD1 (phospholipase C delta 1)
- PLCD3 (phospholipase C delta 3)
- PLCD4 (phospholipase C delta 4)
- PLCE1 (phospholipase C epsilon 1)
- PLCG1 (phospholipase C gamma 1)
- PLCG2 (phospholipase C gamma 2)
- PLCH1 (phospholipase C eta 1)
- PLCH2 (phospholipase C eta 2)
- PLCZ1 (phospholipase C zeta 1)
- PLEKHM1 (pleckstrin homology and RUN domain containing M1)
- PLEKHM1P1 (pleckstrin homology and RUN domain containing M1 pseudogene 1)
- PLEKHM3 (pleckstrin homology domain containing M3)
- PLPP1 (phospholipid phosphatase 1)
- PLPP2 (phospholipid phosphatase 2)
- PLPP3 (phospholipid phosphatase 3)
- PNLIP (pancreatic lipase)
- PNLIPRP1 (pancreatic lipase related protein 1)
- PNLIPRP2 (pancreatic lipase related protein 2 (gene/pseudogene))
- PNLIPRP3 (pancreatic lipase related protein 3)
- PNPLA2 (patatin like domain 2, triacylglycerol lipase)
- PNPLA3 (patatin like domain 3, 1-acylglycerol-3-phosphate O-acyltransferase)
- PNPLA4 (patatin like domain 4, phospholipase and triacylglycerol lipase)
- PRKCA (protein kinase C alpha)
- PRKCB (protein kinase C beta)
- PRKCD (protein kinase C delta)
- PRKCE (protein kinase C epsilon)
- PRKCG (protein kinase C gamma)
- PRKCH (protein kinase C eta)
- PRKCI (protein kinase C iota)
- PRKCQ (protein kinase C theta)
- PRKCZ (protein kinase C zeta)
- PRKD1 (protein kinase D1)
- PRKD2 (protein kinase D2)
- PRKD3 (protein kinase D3)
- RACGAP1 (Rac GTPase activating protein 1)
- RAF1 (Raf-1 proto-oncogene, serine/threonine kinase)
- RAPGEF2 (Rap guanine nucleotide exchange factor 2)
- RASGRP1 (RAS guanyl releasing protein 1)
- RASGRP2 (RAS guanyl releasing protein 2)
- RASGRP3 (RAS guanyl releasing protein 3)
- RASGRP4 (RAS guanyl releasing protein 4)
- RASSF1 (Ras association domain family member 1)
- RASSF5 (Ras association domain family member 5)
- ROCK1 (Rho associated coiled-coil containing protein kinase 1)
- ROCK2 (Rho associated coiled-coil containing protein kinase 2)
- SGMS1 (sphingomyelin synthase 1)
- SGMS2 (sphingomyelin synthase 2)
- SNTG1 (syntrophin gamma 1)
- STAC (SH3 and cysteine rich domain)
- STAC2 (SH3 and cysteine rich domain 2)
- STAC3 (SH3 and cysteine rich domain 3)
- TNS2 (tensin 2)
- TRPC3 (transient receptor potential cation channel subfamily C member 3)
- TRPC6 (transient receptor potential cation channel subfamily C member 6)
- TRPC7 (transient receptor potential cation channel subfamily C member 7)
- UNC13A (unc-13 homolog A)
- UNC13B (unc-13 homolog B)
- UNC13C (unc-13 homolog C)
- VAV1 (vav guanine nucleotide exchange factor 1)
- VAV2 (vav guanine nucleotide exchange factor 2)
- VAV3 (vav guanine nucleotide exchange factor 3)

Gene list: DG(20:4(5Z,8Z,11Z,14Z)/20:4(8Z,11Z,14Z,17Z)/0:0)
Link: http://www.hmdb.ca/metabolites/HMDB07519
